spinal cord
Mus musculus, TISSUES (Jensen lab), knowledge channel; confidence from 1 to 5

The cord of nervous tissue that extends from the brain lengthwise along the back in the vertebral canal, gives off the pairs of spinal nerves, carries impulses to and from the brain, and serves as a center for initiating and coordinating many reflex acts.

Identifier: BTO:0001279
Parent terms: part of central nervous system
Child terms with annotated genes: spinal ganglion (27)
Aspect: BrendaTissueOBO

Genes annotated directly: confidence 4, UniProtKB-RC (52):
- Reep3 (receptor accessory protein 3)
- Smg9 (SMG9 nonsense mediated mRNA decay factor)
- Glo1 (glyoxalase 1)
- Rps5 (ribosomal protein S5)
- Phyhipl (phytanoyl-CoA hydroxylase interacting protein-like)
- Ppp1r15b (protein phosphatase 1, regulatory subunit 15B)
- Slc5a7 (solute carrier family 5 (choline transporter), member 7)
- Csgalnact1 (chondroitin sulfate N-acetylgalactosaminyltransferase 1)
- Tiprl (TIP41, TOR signalling pathway regulator-like (S. cerevisiae))
- Vma21 (VMA21 vacuolar H+-ATPase homolog (S. cerevisiae))
- Bcl11a (BCL11 transcription factor A)
- Ciapin1 (cytokine induced apoptosis inhibitor 1)
- Mcoln1 (mucolipin 1)
- Dclre1b (DNA cross-link repair 1B)
- Prune2 (prune homolog 2)
- Dcaf12l1 (DDB1 and CUL4 associated factor 12-like 1)
- Grin3b (glutamate receptor, ionotropic, NMDA3B)
- Arpin (actin-related protein 2/3 complex inhibitor)
- Cdc42se2 (CDC42 small effector 2)
- Uncx (UNC homeobox)
- Anapc5 (anaphase-promoting complex subunit 5)
- Sugt1 (SGT1, suppressor of G2 allele of SKP1 (S. cerevisiae))
- Nfam1 (Nfat activating molecule with ITAM motif 1)
- Olfm3 (olfactomedin 3)
- Uts2 (urotensin 2)
- Pgap4 (post-GPI attachment to proteins GalNAc transferase 4)
- Ermn (ermin, ERM-like protein)
- Mbp (myelin basic protein)
- Crtac1 (cartilage acidic protein 1)
- Toe1 (target of EGR1, member 1 (nuclear))
- Atp5f1a (ATP synthase F1 subunit alpha)
- Trim2 (tripartite motif-containing 2)
- Plaat3 (phospholipase A and acyltransferase 3)
- Chat (choline O-acetyltransferase)
- Abca5 (ATP-binding cassette, sub-family A member 5)
- Ap3m2 (adaptor-related protein complex 3, mu 2 subunit)
- Jagn1 (jagunal vesicle mediated transporter 1)
- Clvs2 (clavesin 2)
- Tmem125 (transmembrane protein 125)
- Ano10 (anoctamin 10)
- Gmps (guanine monophosphate synthetase)
- Leng9 (leukocyte receptor cluster (LRC) member 9)
- Pde12 (phosphodiesterase 12)
- Nherf2 (NHERF family PDZ scaffold protein 2)
- Map9 (microtubule-associated protein 9)
- Larp6 (La ribonucleoprotein 6, translational regulator)
- Tmbim6 (transmembrane BAX inhibitor motif containing 6)
- Nudcd3 (NudC domain containing 3)
- Nucb1 (nucleobindin 1)
- Pkn2 (protein kinase N2)
- Lynx1 (Ly6/neurotoxin 1)
- Pfkm (phosphofructokinase, muscle)

Further genes annotated to more specific terms (27):
Rps16, Mtpn, Slc35f6, Calm3, Tubgcp5, Syap1, Pdik1l, Ubn1, Hectd3, Rnf20, Twf2, Ppp4r3a, Marcksl1, Dmrta1, Calm1, Nsf, Cdip1, Bicd1, Gfra1, Gprasp3, Dnaja4, Ubap1, Calm2, Tuba1a, Ltap1,
Ctr9, Tcaf1
